# positive regulation of renin secretion into blood stream

Organism: Macaca mulatta
Source: Gene Ontology annotations
Aspect: biological process
Evidence codes: IEA electronic annotation; ISS sequence or structural similarity

Any process that activates or increases the frequency, rate or extent of renin secretion into blood stream.

Genes annotated directly (2):
- OR51E2 (olfactory receptor, family 51, subfamily E, member 2): involved in, IEA
- F2RL1 (F2R like trypsin receptor 1): involved in, IEA; ISS

Identifier: GO:1900135
Synonyms: positive regulation of renin release into blood stream; up regulation of renin release into blood stream; up regulation of renin secretion into blood stream; up-regulation of renin release into blood stream; up-regulation of renin secretion into blood stream; upregulation of renin release into blood stream
Parent terms: is a positive regulation of protein secretion; is a regulation of renin secretion into blood stream
Regulates: positively regulates renin secretion into blood stream
